Elevated expression in Thyrotrophs (cell type)
Homo sapiens, Human Protein Atlas

Genes (532):
- DOCK4: (cell type enhanced, 1035.9 nCPM)
- MACROD2: (cell type enhanced, 2543.9 nCPM)
- SYT17: (cell type enhanced, 129.6 nCPM)
- PLPPR4: (cell type enhanced, 198.2 nCPM)
- IFNLR1: (cell type enhanced, 64.7 nCPM)
- CNTNAP2: (cell type enhanced, 785.9 nCPM)
- FAT4: (cell type enhanced, 65.5 nCPM)
- NRCAM (neuronal cell adhesion molecule): (cell type enhanced, 747.3 nCPM)
- MAP6: (cell type enhanced, 284.6 nCPM)
- COL9A2: (cell type enhanced, 178.6 nCPM)
- UBE2A: (cell type enhanced, 489.8 nCPM)
- GPR149: (cell type enhanced, 126.5 nCPM)
- RUNDC3A: (cell type enhanced, 23.0 nCPM)
- KCNK12: (cell type enhanced, 38.9 nCPM)
- GNAS: (cell type enhanced, 4260.2 nCPM)
- HMGCLL1: (cell type enhanced, 182.2 nCPM)
- RPGRIP1L: (cell type enhanced, 102.7 nCPM)
- RAVER2: (cell type enhanced, 162.1 nCPM)
- STK33: (cell type enhanced, 743.1 nCPM)
- RGPD6: (group enriched, 13.7 nCPM)
- ZNF221: (cell type enhanced, 6.7 nCPM)
- KIF1A: (cell type enhanced, 107.8 nCPM)
- CRMP1: (cell type enhanced, 99.1 nCPM)
- TMEM200A: (cell type enhanced, 31.3 nCPM)
- DCC: (cell type enhanced, 568.4 nCPM)
- SLC6A17: (cell type enhanced, 37.8 nCPM)
- CHIC1 (cysteine rich hydrophobic domain 1): (cell type enhanced, 142.5 nCPM)
- FAM53A: (cell type enhanced, 18.8 nCPM)
- ADAMTS2: (cell type enhanced, 183.6 nCPM)
- SCN3A: (cell type enhanced, 171.3 nCPM)
- TMEM130: (cell type enhanced, 132.9 nCPM)
- KCNT2: (cell type enhanced, 492.0 nCPM)
- KLRG2: (cell type enhanced, 12.0 nCPM)
- TSTD3P: (cell type enhanced, 234.0 nCPM)
- AFF2: (cell type enhanced, 341.2 nCPM)
- ELAPOR2: (cell type enhanced, 164.9 nCPM)
- SEMA3A: (cell type enhanced, 270.9 nCPM)
- GRPR: (cell type enhanced, 3.4 nCPM)
- PID1: (cell type enhanced, 429.6 nCPM)
- ZEB1: (cell type enhanced, 714.0 nCPM)
- SGSM1: (cell type enhanced, 396.3 nCPM)
- ERC2: (cell type enhanced, 1295.3 nCPM)
- TBC1D31: (cell type enhanced, 99.1 nCPM)
- TTBK1: (cell type enhanced, 29.4 nCPM)
- RXRG: (cell type enhanced, 40.6 nCPM)
- DOCK3: (cell type enhanced, 614.9 nCPM)
- RALGPS1: (cell type enhanced, 346.8 nCPM)
- FOXO6 (forkhead box O6): (cell type enhanced, 2.8 nCPM)
- FRRS1L: (cell type enhanced, 101.3 nCPM)
- GAL3ST3: (cell type enhanced, 4.5 nCPM)
- PEX5L: (cell type enhanced, 426.5 nCPM)
- ZDHHC11: (cell type enhanced, 98.8 nCPM)
- MINDY4 (MINDY lysine 48 deubiquitinase 4): (cell type enhanced, 4.2 nCPM)
- CEP126: (cell type enhanced, 684.9 nCPM)
- ZNF775: (cell type enhanced, 6.2 nCPM)
- PPM1L: (cell type enhanced, 851.1 nCPM)
- KCNH2: (cell type enhanced, 42.3 nCPM)
- TMEM229B: (cell type enhanced, 66.1 nCPM)
- GLB1L3: (cell type enhanced, 14.8 nCPM)
- DNM3: (cell type enhanced, 569.3 nCPM)
- GABRB3: (cell type enhanced, 733.0 nCPM)
- PDE3B: (cell type enhanced, 539.1 nCPM)
- CEACAM16: (cell type enhanced, 3.6 nCPM)
- MARCHF4: (cell type enhanced, 144.1 nCPM)
- ANKK1: (cell type enhanced, 8.1 nCPM)
- MTUS2: (cell type enhanced, 597.8 nCPM)
- ARFGEF3: (cell type enhanced, 391.6 nCPM)
- STUM: (cell type enhanced, 103.8 nCPM)
- RIMBP2: (cell type enhanced, 526.5 nCPM)
- TRPC7: (cell type enhanced, 42.0 nCPM)
- SORCS2: (cell type enhanced, 166.8 nCPM)
- SAMD12: (cell type enhanced, 1054.3 nCPM)
- TNRC6C: (cell type enhanced, 461.0 nCPM)
- RTN1: (cell type enhanced, 378.1 nCPM)
- TSHZ2: (cell type enhanced, 1604.3 nCPM)
- CPLX2: (cell type enhanced, 68.9 nCPM)
- FRMD4A: (cell type enhanced, 975.7 nCPM)
- PHF21B (PHD finger protein 21B): (cell type enhanced, 219.4 nCPM)
- ZDHHC22: (cell type enhanced, 5.3 nCPM)
- ZC3H12B: (cell type enhanced, 591.4 nCPM)
- RIMS2: (cell type enhanced, 3098.9 nCPM)
- ECEL1: (cell type enhanced, 8.7 nCPM)
- CACNA1H: (cell type enhanced, 37.2 nCPM)
- CADPS: (cell type enhanced, 1525.4 nCPM)
- MPDZ: (cell type enhanced, 318.5 nCPM)
- ZNF382: (cell type enhanced, 50.4 nCPM)
- KIAA0319: (cell type enhanced, 183.9 nCPM)
- PCDHA1: (cell type enhanced, 2.0 nCPM)
- NIM1K: (cell type enhanced, 68.3 nCPM)
- SPTBN4: (cell type enhanced, 154.2 nCPM)
- TNFRSF11A: (cell type enhanced, 46.7 nCPM)
- ARK2C: (cell type enhanced, 66.6 nCPM)
- WDR35: (cell type enhanced, 156.7 nCPM)
- SEZ6: (cell type enhanced, 25.5 nCPM)
- SPEG: (cell type enhanced, 39.2 nCPM)
- MYO15A: (cell type enhanced, 201.5 nCPM)
- CDH12: (cell type enhanced, 1658.0 nCPM)
- NSG1: (cell type enhanced, 141.1 nCPM)
- TACR3: (cell type enhanced, 18.5 nCPM)
- FAXC: (cell type enhanced, 68.9 nCPM)
- HIVEP3 (HIVEP zinc finger 3): (cell type enhanced, 595.3 nCPM)
- STXBP1: (cell type enhanced, 295.3 nCPM)
- PLCXD3: (cell type enhanced, 239.3 nCPM)
- LRRC20: (cell type enhanced, 46.7 nCPM)
- ST8SIA3: (cell type enhanced, 63.8 nCPM)
- PITX2: (cell type enhanced, 65.5 nCPM)
- LEKR1 (leucine, glutamate and lysine rich 1): (cell type enhanced, 116.2 nCPM)
- TBC1D32: (cell type enhanced, 313.8 nCPM)
- FOXL2: (cell type enhanced, 15.4 nCPM)
- CABCOCO1: (cell type enhanced, 81.4 nCPM)
- KCNK9: (cell type enhanced, 30.8 nCPM)
- C8orf34: (cell type enhanced, 227.3 nCPM)
- MCF2L: (cell type enhanced, 204.6 nCPM)
- JPH3: (cell type enhanced, 25.5 nCPM)
- DKK2 (dickkopf Wnt signaling pathway inhibitor 2): (cell type enhanced, 31.6 nCPM)
- MB21D2: (cell type enhanced, 217.5 nCPM)
- CNR1: (cell type enhanced, 57.4 nCPM)
- GALNT17: (cell type enhanced, 1224.2 nCPM)
- ZDHHC11B: (cell type enhanced, 224.2 nCPM)
- RUNX1T1: (cell type enhanced, 346.2 nCPM)
- TMEM117: (cell type enhanced, 711.8 nCPM)
- KCNJ3: (cell type enhanced, 723.5 nCPM)
- ERICH3: (cell type enhanced, 140.2 nCPM)
- CDH18 (cadherin 18): (cell type enhanced, 559.2 nCPM)
- SCML4 (Scm polycomb group protein like 4): (cell type enhanced, 141.6 nCPM)
- SLC44A3: (cell type enhanced, 197.9 nCPM)
- ICA1L: (cell type enhanced, 231.5 nCPM)
- VWA5B1: (cell type enhanced, 50.4 nCPM)
- KCNG3: (cell type enhanced, 39.5 nCPM)
- SLC10A4: (cell type enhanced, 33.9 nCPM)
- SVOP (SV2 related protein): (cell type enhanced, 84.0 nCPM)
- TPPP: (cell type enhanced, 37.2 nCPM)
- SPTB: (cell type enhanced, 108.6 nCPM)
- ZNF804B: (cell type enhanced, 349.3 nCPM)
- CSRNP3: (cell type enhanced, 517.0 nCPM)
- PCDHB12: (cell type enhanced, 4.8 nCPM)
- PAK3: (cell type enhanced, 826.8 nCPM)
- RADX: (cell type enhanced, 57.7 nCPM)
- AMPH: (cell type enhanced, 300.6 nCPM)
- GDAP1: (cell type enhanced, 319.4 nCPM)
- IGFL4 (IGF like family member 4): (cell type enhanced, 32.7 nCPM)
- STXBP5L: (cell type enhanced, 740.0 nCPM)
- SAMD3: (cell type enhanced, 153.1 nCPM)
- DZANK1: (cell type enhanced, 106.9 nCPM)
- LRRC4B: (cell type enhanced, 32.2 nCPM)
- DYNC2H1: (cell type enhanced, 431.0 nCPM)
- XKR7: (cell type enhanced, 18.8 nCPM)
- MARCHF11: (cell type enhanced, 503.0 nCPM)
- DNER: (cell type enhanced, 202.4 nCPM)
- CCDC30: (cell type enhanced, 257.8 nCPM)
- PRKG2: (cell type enhanced, 71.7 nCPM)
- NFASC: (cell type enhanced, 179.7 nCPM)
- ENSG00000173867: (cell type enhanced, 13.2 nCPM)
- CACNA1D: (cell type enhanced, 1007.0 nCPM)
- HTATSF1 (HIV-1 Tat specific factor 1): (cell type enhanced, 283.5 nCPM)
- ZNF793: (cell type enhanced, 58.8 nCPM)
- BRSK2: (cell type enhanced, 24.4 nCPM)
- DCLK3: (cell type enhanced, 47.9 nCPM)
- UGT3A2: (cell type enhanced, 7.3 nCPM)
- ACOT11: (cell type enhanced, 405.8 nCPM)
- CELF4: (cell type enhanced, 279.3 nCPM)
- ANKH: (cell type enhanced, 669.8 nCPM)
- TSPEAR: (cell type enhanced, 119.8 nCPM)
- DUSP26: (cell type enhanced, 24.6 nCPM)
- KLHL29: (cell type enhanced, 418.7 nCPM)
- COPG2: (cell type enhanced, 194.5 nCPM)
- IRS4: (cell type enhanced, 152.3 nCPM)
- NRSN1: (cell type enhanced, 270.4 nCPM)
- INTU: (cell type enhanced, 190.6 nCPM)
- CNTN1: (cell type enhanced, 665.9 nCPM)
- DSCAM: (cell type enhanced, 2228.7 nCPM)
- MAN1C1: (cell type enhanced, 252.5 nCPM)
- PCDHGA1: (cell type enhanced, 19.6 nCPM)
- UNC80: (cell type enhanced, 816.7 nCPM)
- NYAP2: (cell type enhanced, 197.6 nCPM)
- SNTG1: (cell type enhanced, 982.1 nCPM)
- DMRTC1B (DMRT like family C1B): (cell type enhanced, 3.4 nCPM)
- ACTL6B: (group enriched, 15.4 nCPM)
- CNNM1: (cell type enhanced, 64.7 nCPM)
- ENSG00000249773: (cell type enhanced, 13.4 nCPM)
- NDST3: (cell type enhanced, 94.9 nCPM)
- CACNA1B: (cell type enhanced, 438.9 nCPM)
- PTPRN2: (cell type enhanced, 732.5 nCPM)
- GRIK4: (cell type enhanced, 144.4 nCPM)
- PLPPR5: (cell type enhanced, 252.5 nCPM)
- GRIK5: (cell type enhanced, 52.3 nCPM)
- GPR158: (cell type enhanced, 379.5 nCPM)
- NRXN1: (cell type enhanced, 1451.2 nCPM)
- NNAT: (cell type enhanced, 105.0 nCPM)
- SYTL4: (cell type enhanced, 432.1 nCPM)
- FMN2: (cell type enhanced, 824.0 nCPM)
- ERC1: (cell type enhanced, 1727.7 nCPM)
- RAB39B: (cell type enhanced, 9.8 nCPM)
- WDR19: (cell type enhanced, 215.5 nCPM)
- ATP8A2: (cell type enhanced, 1198.2 nCPM)
- DENND5B: (cell type enhanced, 468.5 nCPM)
- MINAR1: (cell type enhanced, 38.3 nCPM)
- ZFHX4: (cell type enhanced, 214.1 nCPM)
- TRPC1: (cell type enhanced, 248.5 nCPM)
- KIF6: (cell type enhanced, 85.6 nCPM)
- DRD2: (cell type enhanced, 87.6 nCPM)
- SYT13: (cell type enhanced, 37.5 nCPM)
- CTNND2: (cell type enhanced, 911.6 nCPM)
- RCAN2: (cell type enhanced, 548.3 nCPM)
- ZIM2: (cell type enhanced, 26.3 nCPM)
- KCND3: (cell type enhanced, 379.5 nCPM)
- CRHR2: (cell type enhanced, 16.0 nCPM)
- ANO4: (cell type enhanced, 204.3 nCPM)
- COL4A3: (cell type enhanced, 842.2 nCPM)
- ZMAT4: (cell type enhanced, 165.4 nCPM)
- METTL24: (cell type enhanced, 57.4 nCPM)
- TOX2: (cell type enhanced, 130.7 nCPM)
- NCAM1: (cell type enhanced, 788.4 nCPM)
- LIN7A: (cell type enhanced, 171.9 nCPM)
- CERCAM (cerebral endothelial cell adhesion molecule): (cell type enhanced, 226.1 nCPM)
- KNDC1: (cell type enhanced, 93.8 nCPM)
- MICU3: (cell type enhanced, 234.8 nCPM)
- GNAO1: (cell type enhanced, 265.1 nCPM)
- APBA1: (cell type enhanced, 178.8 nCPM)
- CACNA2D1: (cell type enhanced, 1301.8 nCPM)
- BAIAP3: (cell type enhanced, 163.5 nCPM)
- KCNK10: (cell type enhanced, 24.4 nCPM)
- KCNJ5: (cell type enhanced, 27.4 nCPM)
- GPR61: (cell type enhanced, 6.7 nCPM)
- FAM135B (family with sequence similarity 135 member B): (cell type enhanced, 270.1 nCPM)
- GNAL: (cell type enhanced, 587.8 nCPM)
- LRRC49: (cell type enhanced, 298.1 nCPM)
- NEUROD4 (neuronal differentiation 4): (cell type enhanced, 31.9 nCPM)
- UNCX: (cell type enhanced, 2.2 nCPM)
- NOL4: (cell type enhanced, 493.2 nCPM)
- MORC1: (cell type enhanced, 85.4 nCPM)
- RNF182: (cell type enhanced, 50.9 nCPM)
- SGCE: (cell type enhanced, 362.5 nCPM)
- SMPD3: (cell type enhanced, 83.7 nCPM)
- GPR173: (cell type enhanced, 78.9 nCPM)
- CHST8: (cell type enhanced, 126.5 nCPM)
- DOK7: (cell type enhanced, 25.5 nCPM)
- GPR19: (cell type enhanced, 17.6 nCPM)
- MYEF2: (cell type enhanced, 326.9 nCPM)
- MAP3K4: (cell type enhanced, 308.7 nCPM)
- AMPD3: (cell type enhanced, 151.1 nCPM)
- MTMR7: (cell type enhanced, 125.9 nCPM)
- ZNF571: (cell type enhanced, 61.3 nCPM)
- MYH10: (cell type enhanced, 352.9 nCPM)
- ASTN1: (cell type enhanced, 185.0 nCPM)
- FBLN7: (cell type enhanced, 80.9 nCPM)
- CDK5R2: (cell type enhanced, 15.4 nCPM)
- SLC44A5: (cell type enhanced, 318.8 nCPM)
- NCALD: (cell type enhanced, 870.2 nCPM)
- CNGA3 (cyclic nucleotide gated channel subunit alpha 3): (cell type enhanced, 43.1 nCPM)
- CCDC92B: (cell type enhanced, 13.2 nCPM)
- ALPK3: (cell type enhanced, 181.4 nCPM)
- SLX4IP: (cell type enhanced, 252.2 nCPM)
- C14orf132: (cell type enhanced, 73.3 nCPM)
- DENND2A (DENN domain containing 2A): (cell type enhanced, 702.0 nCPM)
- FSTL4: (cell type enhanced, 266.5 nCPM)
- POU6F1: (cell type enhanced, 56.5 nCPM)
- JAKMIP2: (cell type enhanced, 399.1 nCPM)
- CTNNA2 (catenin alpha 2): (cell type enhanced, 1652.5 nCPM)
- ABTB3: (cell type enhanced, 349.3 nCPM)
- ZNF19: (cell type enhanced, 58.5 nCPM)
- SACS: (cell type enhanced, 134.9 nCPM)
- SPAG16 (sperm associated antigen 16): (cell type enhanced, 2509.2 nCPM)
- ANKRD36B: (cell type enhanced, 128.7 nCPM)
- MYT1L: (cell type enhanced, 1011.5 nCPM)
- ARHGAP44: (cell type enhanced, 553.1 nCPM)
- LOXHD1: (cell type enhanced, 98.5 nCPM)
- TTC12: (cell type enhanced, 123.4 nCPM)
- SNAP91: (cell type enhanced, 547.7 nCPM)
- PGBD5: (cell type enhanced, 102.2 nCPM)
- UNC13A: (cell type enhanced, 99.9 nCPM)
- NRG1: (cell type enhanced, 4198.3 nCPM)
- ANTXR1: (cell type enhanced, 288.0 nCPM)
- BAALC: (cell type enhanced, 92.6 nCPM)
- PCLO: (cell type enhanced, 728.0 nCPM)
- MAPK10: (cell type enhanced, 1412.0 nCPM)
- RNF180: (cell type enhanced, 223.3 nCPM)
- PRR5 (proline rich 5): (cell type enhanced, 36.7 nCPM)
- TTC39B: (cell type enhanced, 214.7 nCPM)
- CYP46A1: (cell type enhanced, 102.2 nCPM)
- RBFOX3: (group enriched, 158.7 nCPM)
- STPG2: (cell type enhanced, 270.7 nCPM)
- NLGN1: (cell type enhanced, 1127.4 nCPM)
- GLI2: (cell type enhanced, 83.1 nCPM)
- SLC25A27: (cell type enhanced, 313.5 nCPM)
- CACNB2: (cell type enhanced, 1607.4 nCPM)
- RGS7: (cell type enhanced, 640.9 nCPM)
- NPAS4: (cell type enhanced, 4.2 nCPM)
- GABRA4: (cell type enhanced, 35.5 nCPM)
- FANCL: (cell type enhanced, 205.7 nCPM)
- ATCAY: (cell type enhanced, 84.8 nCPM)
- GPRIN3: (cell type enhanced, 218.6 nCPM)
- BMPER: (cell type enhanced, 313.5 nCPM)
- SIDT1: (cell type enhanced, 209.6 nCPM)
- MEI4: (cell type enhanced, 49.3 nCPM)
- TTC4: (cell type enhanced, 7.3 nCPM)
- MTCL1: (cell type enhanced, 259.7 nCPM)
- NOVA1 (NOVA alternative splicing regulator 1): (cell type enhanced, 521.1 nCPM)
- TRPC3: (cell type enhanced, 109.4 nCPM)
- SLC46A3: (cell type enhanced, 78.9 nCPM)
- TSHZ1: (cell type enhanced, 163.5 nCPM)
- MMD2: (cell type enhanced, 133.2 nCPM)
- DGKI (diacylglycerol kinase iota): (cell type enhanced, 726.9 nCPM)
- NTN5: (cell type enhanced, 8.7 nCPM)
- CELF3: (cell type enhanced, 53.2 nCPM)
- ADARB2: (cell type enhanced, 986.3 nCPM)
- ZNF831: (cell type enhanced, 28.8 nCPM)
- RIMS1: (cell type enhanced, 1475.6 nCPM)
- NWD2: (cell type enhanced, 59.3 nCPM)
- MAGEC3: (cell type enhanced, 9.2 nCPM)
- PLA2G4D: (cell type enhanced, 3.6 nCPM)
- AFF3: (cell type enhanced, 2194.3 nCPM)
- DOCK5: (cell type enhanced, 748.4 nCPM)
- SCN3B: (cell type enhanced, 139.4 nCPM)
- RPS6KA6: (cell type enhanced, 179.7 nCPM)
- SLC9A7: (cell type enhanced, 138.5 nCPM)
- NBEA: (cell type enhanced, 1000.3 nCPM)
- SLCO5A1: (cell type enhanced, 94.9 nCPM)
- AMER3: (cell type enhanced, 6.4 nCPM)
- RPS6KA2: (cell type enhanced, 1044.5 nCPM)
- PHKA1: (cell type enhanced, 206.3 nCPM)
- CROCC2: (cell type enhanced, 88.7 nCPM)
- GLRA3: (cell type enhanced, 31.9 nCPM)
- NELL2: (cell type enhanced, 815.0 nCPM)
- TMEM63C (transmembrane protein 63C): (cell type enhanced, 35.0 nCPM)
- INSC: (cell type enhanced, 13.7 nCPM)
- BBS4: (cell type enhanced, 130.1 nCPM)
- FBXO16: (cell type enhanced, 222.8 nCPM)
- ADAMTS18: (cell type enhanced, 96.6 nCPM)
- PLCB4: (cell type enhanced, 683.8 nCPM)
- CYP39A1: (cell type enhanced, 69.4 nCPM)
- ZFR2 (zinc finger RNA binding protein 2): (cell type enhanced, 138.8 nCPM)
- AP3B2: (cell type enhanced, 106.1 nCPM)
- SOBP (sine oculis binding protein homolog): (cell type enhanced, 406.7 nCPM)
- TMEM114: (cell type enhanced, 2.0 nCPM)
- ELMOD1: (cell type enhanced, 158.4 nCPM)
- LHFPL4: (cell type enhanced, 107.2 nCPM)
- RGS8: (cell type enhanced, 35.0 nCPM)
- PREX2: (cell type enhanced, 370.0 nCPM)
- GABRG3: (cell type enhanced, 728.8 nCPM)
- NALF1: (cell type enhanced, 6008.9 nCPM)
- HDAC9: (cell type enhanced, 1737.3 nCPM)
- SMAD9: (cell type enhanced, 134.6 nCPM)
- SAMD5: (cell type enhanced, 329.4 nCPM)
- SPSB4: (cell type enhanced, 40.6 nCPM)
- TRHR (thyrotropin releasing hormone receptor): (group enriched, 18.2 nCPM)
- DAB1 (DAB adaptor protein 1): (cell type enhanced, 431.9 nCPM)
- GHSR: (cell type enhanced, 4.8 nCPM)
- ARHGAP36: (group enriched, 106.1 nCPM)
- PPFIA2: (cell type enhanced, 964.8 nCPM)
- TMEM271: (cell type enhanced, 3.1 nCPM)
- ASAP2: (cell type enhanced, 358.0 nCPM)
- TAGLN3: (cell type enhanced, 38.1 nCPM)
- FOXL2NB: (cell type enhanced, 11.8 nCPM)
- UBE2QL1: (cell type enhanced, 39.7 nCPM)
- ST6GALNAC5: (cell type enhanced, 845.5 nCPM)
- SLC4A8: (cell type enhanced, 399.7 nCPM)
- PNMA8C: (cell type enhanced, 8.1 nCPM)
- DNAI1: (cell type enhanced, 128.5 nCPM)
- CADM3: (cell type enhanced, 43.7 nCPM)
- FGF17: (cell type enhanced, 3.4 nCPM)
- ISL2: (cell type enhanced, 4.2 nCPM)
- ZMAT1: (cell type enhanced, 242.1 nCPM)
- VWDE: (cell type enhanced, 109.7 nCPM)
- KCNN2: (cell type enhanced, 165.4 nCPM)
- EML6: (cell type enhanced, 192.0 nCPM)
- CPE: (cell type enhanced, 737.2 nCPM)
- EFCC1: (cell type enhanced, 17.1 nCPM)
- MAPK8IP2: (cell type enhanced, 23.0 nCPM)
- ADCY2: (cell type enhanced, 554.7 nCPM)
- PHACTR1: (cell type enhanced, 1800.0 nCPM)
- FBLL1: (cell type enhanced, 7.3 nCPM)
- ENSG00000268163: (cell type enhanced, 69.7 nCPM)
- RADIL: (cell type enhanced, 34.7 nCPM)
- KCNB2: (cell type enhanced, 359.1 nCPM)
- HRK: (cell type enhanced, 37.8 nCPM)
- TBCEL-TECTA: (cell type enhanced, 3.1 nCPM)
- TTC21A: (cell type enhanced, 84.2 nCPM)
- NXPH1: (cell type enhanced, 371.7 nCPM)
- ST6GALNAC3: (cell type enhanced, 886.1 nCPM)
- CHD5: (cell type enhanced, 210.2 nCPM)
- SORCS3: (cell type enhanced, 181.1 nCPM)
- CFAP95: (cell type enhanced, 89.0 nCPM)
- LRCH2: (cell type enhanced, 52.6 nCPM)
- NEGR1: (cell type enhanced, 2372.6 nCPM)
- KCNA4 (potassium voltage-gated channel subfamily A member 4): (cell type enhanced, 22.1 nCPM)
- BSN: (cell type enhanced, 67.2 nCPM)
- FBXO41: (cell type enhanced, 19.3 nCPM)
- ENSG00000254706: (cell type enhanced, 12.9 nCPM)
- ENSG00000255835: (cell type enhanced, 14.6 nCPM)
- ANKRD34C: (cell type enhanced, 8.7 nCPM)
- FAM171B: (cell type enhanced, 183.6 nCPM)
- SLC17A6: (group enriched, 25.7 nCPM)
- ZNF248: (cell type enhanced, 278.5 nCPM)
- B4GALT6 (beta-1,4-galactosyltransferase 6): (cell type enhanced, 188.4 nCPM)
- HLCS: (cell type enhanced, 516.4 nCPM)
- NYAP1: (cell type enhanced, 29.7 nCPM)
- NAV3: (cell type enhanced, 1203.2 nCPM)
- CLN6 (CLN6 transmembrane ER protein): (cell type enhanced, 8.7 nCPM)
- PACRG (parkin coregulated): (cell type enhanced, 1032.2 nCPM)
- TMEM178B: (cell type enhanced, 796.0 nCPM)
- DNAJC6: (cell type enhanced, 216.9 nCPM)
- SERGEF: (cell type enhanced, 258.3 nCPM)
- KCNJ6: (cell type enhanced, 117.8 nCPM)
- SPATA6L: (cell type enhanced, 228.9 nCPM)
- HLF: (cell type enhanced, 95.2 nCPM)
- PPP2R2C: (cell type enhanced, 127.6 nCPM)
- ACVR2B: (cell type enhanced, 51.8 nCPM)
- SLC35G1: (cell type enhanced, 43.9 nCPM)
- DYNC1I1: (cell type enhanced, 429.3 nCPM)
- GCK: (cell type enhanced, 57.9 nCPM)
- COL4A4: (cell type enhanced, 848.1 nCPM)
- FPGT-TNNI3K: (cell type enhanced, 1.1 nCPM)
- ADCY5: (cell type enhanced, 222.5 nCPM)
- EML5: (cell type enhanced, 367.8 nCPM)
- DPYSL5: (cell type enhanced, 90.1 nCPM)
- ELAVL4: (cell type enhanced, 211.0 nCPM)
- GAGE10: (cell type enhanced, 16.2 nCPM)
- GABRB1: (cell type enhanced, 384.6 nCPM)
- DMRTC1: (cell type enhanced, 1.7 nCPM)
- KY: (cell type enhanced, 51.5 nCPM)
- NRG2: (cell type enhanced, 186.7 nCPM)
- EPHA7: (cell type enhanced, 226.4 nCPM)
- CFAP61: (cell type enhanced, 207.4 nCPM)
- SHISA7: (cell type enhanced, 6.4 nCPM)
- AJM1: (cell type enhanced, 15.7 nCPM)
- WNK2 (WNK lysine deficient protein kinase 2): (cell type enhanced, 448.7 nCPM)
- LRFN5: (cell type enhanced, 215.0 nCPM)
- RNF144A: (cell type enhanced, 232.6 nCPM)
- NXF2: (cell type enhanced, 1.4 nCPM)
- SYT10: (cell type enhanced, 164.9 nCPM)
- NDST4 (N-deacetylase and N-sulfotransferase 4): (group enriched, 70.3 nCPM)
- CFAP47: (cell type enhanced, 273.2 nCPM)
- SIX6: (cell type enhanced, 28.5 nCPM)
- EDEM3: (cell type enhanced, 261.1 nCPM)
- SEC31B: (cell type enhanced, 36.7 nCPM)
- PCDHB1: (cell type enhanced, 3.4 nCPM)
- SYT5 (synaptotagmin 5): (cell type enhanced, 23.8 nCPM)
- JPH4: (cell type enhanced, 130.7 nCPM)
- TMEM169: (cell type enhanced, 14.3 nCPM)
- R3HDM1: (cell type enhanced, 543.3 nCPM)
- TTC8: (cell type enhanced, 259.5 nCPM)
- CDON: (cell type enhanced, 145.0 nCPM)
- BBS9: (cell type enhanced, 1421.0 nCPM)
- ASIC4: (cell type enhanced, 32.5 nCPM)
- VOPP1: (cell type enhanced, 388.8 nCPM)
- SMO: (cell type enhanced, 41.7 nCPM)
- SGCZ: (cell type enhanced, 379.0 nCPM)
- VWC2L: (cell type enhanced, 123.4 nCPM)
- AHI1: (cell type enhanced, 2329.2 nCPM)
- EFR3B: (cell type enhanced, 121.5 nCPM)
- AIM2 (absent in melanoma 2): (cell type enhanced, 296.1 nCPM)
- ARHGAP39: (cell type enhanced, 69.1 nCPM)
- ZNF157: (cell type enhanced, 10.4 nCPM)
- LRRC4C: (cell type enhanced, 2000.4 nCPM)
- ENSG00000250424: (cell type enhanced, 1.7 nCPM)
- SAMD11: (cell type enhanced, 42.5 nCPM)
- NMNAT2: (cell type enhanced, 261.1 nCPM)
- PKNOX2: (cell type enhanced, 182.2 nCPM)
- TMEM150C: (cell type enhanced, 121.5 nCPM)
- KCND2: (cell type enhanced, 810.0 nCPM)
- ZNF540: (cell type enhanced, 95.2 nCPM)
- RNF150: (cell type enhanced, 723.5 nCPM)
- TCEAL6: (cell type enhanced, 22.1 nCPM)
- JAKMIP3 (Janus kinase and microtubule interacting protein 3): (cell type enhanced, 55.4 nCPM)
- SLC7A14: (cell type enhanced, 135.2 nCPM)
- MGAT5B: (cell type enhanced, 11.2 nCPM)
- ZNF536: (cell type enhanced, 339.5 nCPM)
- ZNF483 (zinc finger protein 483): (cell type enhanced, 277.1 nCPM)
- ADAM23: (cell type enhanced, 126.8 nCPM)
- KCNIP4: (cell type enhanced, 7154.2 nCPM)
- ARMCX5-GPRASP2 (ARMCX5-GPRASP2 readthrough): (cell type enhanced, 4.2 nCPM)
- GPRIN1: (cell type enhanced, 10.6 nCPM)
- TP53BP1: (cell type enhanced, 300.3 nCPM)
- DNAH14: (cell type enhanced, 448.4 nCPM)
- C20orf204: (cell type enhanced, 6.7 nCPM)
- INSM1: (cell type enhanced, 18.8 nCPM)
- PLAG1 (PLAG1 zinc finger): (cell type enhanced, 87.9 nCPM)
- C14orf39: (cell type enhanced, 202.6 nCPM)
- ADGRV1: (cell type enhanced, 714.6 nCPM)
- RGS7BP (regulator of G protein signaling 7 binding protein): (cell type enhanced, 135.5 nCPM)
- ROBO1: (cell type enhanced, 1197.6 nCPM)
- CHN1: (cell type enhanced, 433.5 nCPM)
- TUB (TUB bipartite transcription factor): (cell type enhanced, 163.5 nCPM)
- ZBED8: (cell type enhanced, 19.3 nCPM)
- PARM1: (cell type enhanced, 247.7 nCPM)
- CELSR3: (cell type enhanced, 12.6 nCPM)
- TNFRSF25: (cell type enhanced, 34.7 nCPM)
- B3GALT5: (cell type enhanced, 69.1 nCPM)
- HIP1R: (cell type enhanced, 159.0 nCPM)
- TNRC6A: (cell type enhanced, 1772.2 nCPM)
- AGBL4: (cell type enhanced, 3501.1 nCPM)
- GRIA2: (cell type enhanced, 725.5 nCPM)
- KSR2: (cell type enhanced, 906.3 nCPM)
- ATRNL1: (cell type enhanced, 458.5 nCPM)
- KCTD16: (cell type enhanced, 127.9 nCPM)
- SYT14: (cell type enhanced, 425.7 nCPM)
- NACAD (NAC alpha domain containing): (cell type enhanced, 9.5 nCPM)
- IGIP: (cell type enhanced, 33.0 nCPM)
- C10orf67: (cell type enhanced, 38.3 nCPM)
- SLIT1: (cell type enhanced, 317.7 nCPM)
- XKR4: (cell type enhanced, 394.6 nCPM)
- BICD1: (cell type enhanced, 520.3 nCPM)
- NEXMIF (neurite extension and migration factor): (cell type enhanced, 159.0 nCPM)
- QSOX2: (cell type enhanced, 91.2 nCPM)
- ZNF667: (cell type enhanced, 45.6 nCPM)
- ELAPOR1: (cell type enhanced, 360.2 nCPM)
- TENM4: (cell type enhanced, 650.5 nCPM)
- SYN3: (cell type enhanced, 769.4 nCPM)
- SCN8A: (cell type enhanced, 256.4 nCPM)
- TRMT11: (cell type enhanced, 340.3 nCPM)
- DCDC1: (cell type enhanced, 297.5 nCPM)
- IGSF1 (immunoglobulin superfamily member 1): (cell type enhanced, 61.9 nCPM)
- RORA: (cell type enhanced, 3332.1 nCPM)
- COL22A1: (cell type enhanced, 203.5 nCPM)
- SKOR1: (cell type enhanced, 1.4 nCPM)
- KCNC2: (cell type enhanced, 522.3 nCPM)
- NALCN: (cell type enhanced, 454.0 nCPM)
- CRAMP1: (cell type enhanced, 15.7 nCPM)
- POU1F1: (group enriched, 279.6 nCPM)
- FAAH2 (fatty acid amide hydrolase 2): (cell type enhanced, 363.6 nCPM)
- WDR17: (cell type enhanced, 247.4 nCPM)
- SYBU: (cell type enhanced, 235.7 nCPM)
- INA: (cell type enhanced, 25.5 nCPM)
- B4GALNT3: (cell type enhanced, 349.0 nCPM)
- NPIPA5: (cell type enhanced, 1.1 nCPM)
- KCNH8: (cell type enhanced, 745.9 nCPM)
- CNTN3: (cell type enhanced, 258.3 nCPM)
- SH3GL2: (cell type enhanced, 263.9 nCPM)
- ZNF423: (cell type enhanced, 150.0 nCPM)
- CATSPERT: (cell type enhanced, 87.0 nCPM)
- RNFT2: (cell type enhanced, 66.6 nCPM)
